# MMS22L

Organism: Homo sapiens
Source: Enrichr library BioPlex 2017
Set type: proteins that physically interact with the named protein or belong to its complex
Resource: http://bioplex.hms.harvard.edu/

Genes (12):
- ASF1B (anti-silencing function 1B histone chaperone)
- H2AX (H2A.X variant histone)
- H2BC1 (H2B clustered histone 1)
- H3C1 (H3 clustered histone 1)
- H4C1 (H4 clustered histone 1)
- MACROH2A2 (macroH2A.2 histone)
- NCR3LG1 (natural killer cell cytotoxicity receptor 3 ligand 1)
- NPY2R (neuropeptide Y receptor Y2)
- OPRM1 (opioid receptor mu 1)
- PACC1 (proton activated chloride channel 1)
- PVR (PVR cell adhesion molecule)
- SSRP1 (structure specific recognition protein 1)
